GO term: hydrolase activity, acting on carbon-nitrogen (but not peptide) bonds, in linear amides
Species: Pseudomonas aeruginosa PAO1
Database: Gene Ontology annotations
Description: Catalysis of the hydrolysis of any non-peptide carbon-nitrogen bond in a linear amide.
Identifier: GO:0016811
Parent terms: is a hydrolase activity, acting on carbon-nitrogen (but not peptide) bonds
Child terms with annotated genes: amidase activity (7); arylformamidase activity (1); glutaminase activity (8); N-acetylglucosamine-6-phosphate deacetylase activity (1); N-acetylmuramoyl-L-alanine amidase activity (5); acetylornithine deacetylase activity (2); formyltetrahydrofolate deformylase activity (2); succinyl-diaminopimelate desuccinylase activity (1); succinylglutamate desuccinylase activity (1); urease activity (3); N-acylsphingosine amidohydrolase activity (1); gamma-glutamyl-gamma-aminobutyrate hydrolase activity (1); protein-malonyllysine demalonylase activity (1); protein deglycase activity (1); peptide deformylase activity (2); adenosine 5'-monophosphoramidase activity (1); acetylputrescine deacetylase activity (2); N-acetyldiaminopimelate deacetylase activity (2); N-carbamoylputrescine amidase activity (3); N-formylglutamate deformylase activity (1); omega-amidase activity (1); glutamin-(asparagin-)ase activity (1); protein-glutamine glutaminase activity (5); UDP-3-O-acyl-N-acetylglucosamine deacetylase activity (1)
Aspect: molecular function
Evidence codes: IBA biological aspect of ancestor; IDA direct assay; IEA electronic annotation; IMP mutant phenotype

Genes annotated directly (4):
- PA0305 (hypothetical protein): enables, IDA PMID:21372094; IEA; IBA
- PA1893 (hypothetical protein): enables, IEA; IBA
- pvdQ (acyl-homoserine lactone acylase PvdQ): enables, IDA PMID:16495538; IEA; IBA
- quiP (acyl-homoserine lactone acylase QuiP): enables, IMP PMID:16461666; IEA; IBA

Genes annotated directly: enables, IBA (4):
amiE, aruE, PA3093, PA5002

Genes annotated directly: enables, IEA (7):
- aguB (N-carbamoylputrescine amidohydrolase)
- arnD (4-deoxy-4-formamido-L-arabinose-phosphoundecaprenol deformylase ArnD)
- PA1135 (molecular chaperone Hsp31/glyoxalase)
- PA2074 (hypothetical protein)
- PA4475 (hypothetical protein)
- PA4802 (hypothetical protein)
- spuA (glutamine amidotransferase)

Further genes annotated to more specific terms (44):
ampDh3, cheB3, PA4918, PA3797, PA1844, hutG, ureB, ampDh2, PA5390, PA1459, PA3758, PA1122, purU1, amiA, PA0173, def, flgJ, aphA, hisH2, purU2, chpB, ansB, PA0845, PA0174, PA1638,
carA, lpxC, PA1125, ansA, PA0656, ureC, argE, hisH1, ampD, gatA, PA0321, amiB, dapE, pyrG, PA4344, ureA, nadE, kynB, PA2922
